# 4,4-dimethyl-9beta,19-cyclopropylsterol oxidation

Organism: Arabidopsis thaliana
Source: Gene Ontology annotations
Aspect: biological process
Evidence codes: NAS non-traceable author statement

A lipid oxidation process proceeding through a series of three successive monooxygenations of the alpha methyl group on the C4 carbon (CH3 to CH2OH to CHO to COOH) and resulting in this overall reaction: 4,4-dimethyl-9beta,19-cyclopropylsterol + 3 NADPH + 3 H+ + 3 O2 = 4-alpha-carboxy, 4-beta-methyl-9beta,19-cyclopropylsterol + 3 NADP+ + 3 H2O.

Genes annotated directly (2):
- SMO1-1 (sterol-4alpha-methyl oxidase 1-1): acts upstream of or within, NAS PMID:14653780
- SMO1-2 (sterol C4-methyl oxidase 1-2): acts upstream of or within, NAS PMID:14653780

Identifier: GO:0080064
Parent terms: is a lipid oxidation
